Organism: Mus musculus
Source: MSigDB 2026.2.Mm, Mammalian Phenotype Ontology

Members (30):
a, Actb, B3galnt1, Cnot3, Dnajc2, Dsg2, Eftud2, Egfr, Flii, Hspa5, Klf5, Mbtps1, Mcl1, Med28, Nusap1, Orc1, Pafah1b1, Pkm, Sap130, Smarcb1, Taf12, Taf5, Tbp, Thoc1, Topbp1,
Tyr, Uba1, Vezt, Zc3h4, Zfp830

Set: MP_EMBRYONIC_LETHALITY_AT_IMPLANTATION_COMPLETE_PENETRANCE
death of all organisms of a given genotype in a population at the point of implantation (Mus: E4.5)
Exact source: MP:0011093
